nuclear inner membrane organization
Gallus gallus, Gene Ontology annotations

A process that is carried out at the cellular level which results in the assembly, arrangement of constituent parts, or disassembly of the nuclear inner membrane.

Identifier: GO:0071765
Synonyms: nuclear inner membrane organisation
Parent terms: is a nuclear membrane organization
Aspect: biological process
Evidence codes: IEA electronic annotation

Genes annotated directly (1):
- TARDBP (TAR DNA binding protein): involved in, IEA
